Pathway: transport pathway
Species: Rattus norvegicus
Database: Rat Genome Database Pathway Ontology annotations
Description: A pathway that mediates or facilitates the movement of biochemical material, organic and inorganic substances and/or drugs.
Identifier: PW:0000103
Parent terms: is a regulatory pathway
Child terms with annotated genes: transport pathway for the elimination of drugs, endogenous or exogenous compounds and metabolites (18); water transport pathway (9); protein transport pathway (43); altered transport pathway (3); sugar transport pathway (79); bile acid transport pathway (66); RNA transport pathway (152); phosphate transport pathway (5); cholesterol transport pathway (9); ion transport pathway (78); mitochondria transport pathway (33)
Further genes annotated only to more specific terms: 466
Evidence codes: ISS sequence or structural similarity

Genes annotated directly (2):
- Abca3 (ATP binding cassette subfamily A member 3): ISS PMID:15985750
- Abca5 (ATP binding cassette subfamily A member 5): ISS PMID:16162093
